Language Disorders
Homo sapiens, Enrichr library DisGeNET

Set type: genes associated with a disease
Resource: https://www.disgenet.org

Genes (52):
- MAPK1 (mitogen-activated protein kinase 1)
- IRGM (immunity related GTPase M)
- ABCA7 (ATP binding cassette subfamily A member 7)
- SQSTM1 (sequestosome 1)
- NDST4 (N-deacetylase and N-sulfotransferase 4)
- KIAA0319 (KIAA0319)
- ROBO1 (roundabout guidance receptor 1)
- NPAT (nuclear protein, coactivator of histone transcription)
- ELP4 (elongator acetyltransferase complex subunit 4)
- PSEN1 (presenilin 1)
- MBD5 (methyl-CpG binding domain protein 5)
- SIM1 (SIM bHLH transcription factor 1)
- ARSD (arylsulfatase D)
- MED13L (mediator complex subunit 13L)
- SH2B1 (SH2B adaptor protein 1)
- BCR (BCR activator of RhoGEF and GTPase)
- FLCN (folliculin)
- NFXL1 (nuclear transcription factor, X-box binding like 1)
- FOXP1 (forkhead box P1)
- APP (amyloid beta precursor protein)
- CUL5 (cullin 5)
- TREM2 (triggering receptor expressed on myeloid cells 2)
- CMIP (c-Maf inducing protein)
- EN2 (engrailed homeobox 2)
- PSEN2 (presenilin 2)
- CRKL (CRK like proto-oncogene, adaptor protein)
- MAPT (microtubule associated protein tau)
- SORL1 (sortilin related receptor 1)
- NR4A2 (nuclear receptor subfamily 4 group A member 2)
- TBK1 (TANK binding kinase 1)
- ATM (ATM serine/threonine kinase)
- SHC2 (SHC adaptor protein 2)
- SHANK2 (SH3 and multiple ankyrin repeat domains 2)
- GPD2 (glycerol-3-phosphate dehydrogenase 2)
- SYNGAP1 (synaptic Ras GTPase activating protein 1)
- ANKK1 (ankyrin repeat and kinase domain containing 1)
- AUTS1 (Autism, susceptibility to, 1)
- PRKAR1B (protein kinase cAMP-dependent type I regulatory subunit beta)
- CNTNAP2 (contactin associated protein 2)
- NOP9 (NOP9 nucleolar protein)
- ETV6 (ETS variant transcription factor 6)
- TOMM40 (translocase of outer mitochondrial membrane 40)
- FOXP2 (forkhead box P2)
- ADNP (activity dependent neuroprotector homeobox)
- ADGRG1 (adhesion G protein-coupled receptor G1)
- SRPX2 (sushi repeat containing protein X-linked 2)
- ATP2C2 (ATPase secretory pathway Ca2+ transporting 2)
- CHRNA7 (cholinergic receptor nicotinic alpha 7 subunit)
- ZNF385D (zinc finger protein 385D)
- DRD2 (dopamine receptor D2)
- DCDC2 (doublecortin domain containing 2)
- SHANK3 (SH3 and multiple ankyrin repeat domains 3)
